AP-4 adaptor complex
Canis lupus familiaris, Gene Ontology annotations

An AP-type membrane coat adaptor complex that consists of beta4, epsilon, mu4 and sigma4 subunits and is found associated with membranes in the trans-Golgi network; it is not clear whether AP-4 forms clathrin coats in vivo.

Identifier: GO:0030124
Parent terms: is a AP-type membrane coat adaptor complex
Aspect: cellular component
Evidence codes: IBA biological aspect of ancestor; IEA electronic annotation; ISS sequence or structural similarity

Genes annotated directly (4):
- AP4B1 (adaptor related protein complex 4 subunit beta 1): part of, IEA
- AP4E1 (adaptor related protein complex 4 subunit epsilon 1): part of, IEA; IBA
- AP4M1 (adaptor related protein complex 4 subunit mu 1): part of, IBA; IEA; ISS
- AP4S1 (adaptor related protein complex 4 subunit sigma 1): part of, IEA
